Reduced vital capacity
Homo sapiens, DisGeNET, all sources

UMLS: C0476408
Class: Finding

Score 0.1 to 0.3 (29):
- ACTA1 (actin alpha 1, skeletal muscle)
- CHRNA1 (cholinergic receptor nicotinic alpha 1 subunit)
- CHRNB1 (cholinergic receptor nicotinic beta 1 subunit)
- CHRND (cholinergic receptor nicotinic delta subunit)
- CHRNE (cholinergic receptor nicotinic epsilon subunit)
- COL13A1 (collagen type XIII alpha 1 chain)
- ITGA7 (integrin subunit alpha 7)
- LRP4 (LDL receptor related protein 4)
- MUSK (muscle associated receptor tyrosine kinase)
- MYH7 (myosin heavy chain 7)
- MYL2 (myosin light chain 2)
- NEB (nebulin)
- RAPSN (receptor associated protein of the synapse)
- SCN4A (sodium voltage-gated channel alpha subunit 4)
- TPM2 (tropomyosin 2)
- TPM3 (tropomyosin 3)
- TTN (titin)
- VCP (valosin containing protein)
- HACD1 (3-hydroxyacyl-CoA dehydratase 1)
- MYOT (myotilin)
- KLHL41 (kelch like family member 41)
- MAP3K20 (mitogen-activated protein kinase kinase kinase 20)
- SELENON (selenoprotein N)
- MYPN (myopalladin)
- AK9 (adenylate kinase 9)
- DOK7 (docking protein 7)
- AGRN (agrin)
- KBTBD13 (kelch repeat and BTB domain containing 13)
- CRPPA (CDP-L-ribitol pyrophosphorylase A)
